# post-translational protein acetylation

Organism: Escherichia coli K-12
Source: Gene Ontology annotations
Aspect: biological process
Evidence codes: IDA direct assay

The addition of an acetyl group to one or more amino acids in a protein, occurring after the protein has been completely translated and released from the ribosome.

Genes annotated directly (1):
- acs (acetyl-CoA synthetase (AMP-forming)): involved in, IDA PMID:15327942

Identifier: GO:0034421
Synonyms: post-translational protein amino acid acetylation; posttranslational protein amino acid acetylation
Parent terms: is a protein acetylation; is a post-translational protein modification
